Organism: Homo sapiens
Source: Enrichr library Virus-Host PPI P-HIPSTer 2020
Set type: human proteins that interact, or are predicted to interact, with a virus or viral protein
Resource: http://phipster.org/

Genes (20):
SMAD7, STAT1, TRIB3, RNF2, VARS1, TRIM28, NMT1, TSG101, CDK2, GSK3B, B2M, SRC, CUL1, SMAD3, ARHGEF4, CSNK2A1, STAT3, GRB2, BRCA1, TK1

Gene list: Lujo mammarenavirus multifunctional matrix-like protein
